Organism: Homo sapiens
Source: Harmonizome dataset GO Biological Process Annotations 2025
Set type: biological process
Association: gene-biological process associations from curated gene annotations
Measurement: association by literature curation

Genes (7):
- ABCC10 (ATP binding cassette subfamily C member 10)
- ABCC6 (ATP binding cassette subfamily C member 6)
- ABCC2 (ATP binding cassette subfamily C member 2)
- ABCC1 (ATP binding cassette subfamily C member 1 (ABCC1 blood group))
- ABCC11 (ATP binding cassette subfamily C member 11)
- ABCC4 (ATP binding cassette subfamily C member 4 (PEL blood group))
- ABCC3 (ATP binding cassette subfamily C member 3)

Gene list: leukotriene transport
Link: http://amigo.geneontology.org/amigo/term/GO:0071716
